Gene set: PMC9842679-41421 2022 490 MOESM6 ESM.xlsx-CM Down-Gene
Species: Homo sapiens
Database: Enrichr library Rummagene signatures
Study: PMC9842679
Set type: gene sets mined from supplementary tables of open-access papers
Resource: https://rummagene.com/

Labelled down (498):
ABCA7, ABCB11, ABR, ACR, ACSF2, ADAM11, ADAM12, ADAM33, ADAMTS5, ADAP2, ADCYAP1R1, ADGRD1, ADGRF3, ADGRF4, ADH1A, ADH1B, ADH1C, ADORA1, ADORA2A, ADPRHL1, AGTR1, AHCY, AK7, ALDH1L1, ALPL,
ANGPTL6, ANKRD2, ANO2, AOX1, APBB1IP, APOLD1, ARHGAP18, ARHGAP4, ARL9, ARRDC1, ASPG, ATAD3A, ATAD3B, ATAD3C, ATP2A2, BAIAP2, BANF2, BBS12, BCAT1, BID, BLM, BMAL1, BSPRY, BTBD2, C1QTNF2,
C2, CA8, CABLES1, CACNA1H, CACNA2D3, CADPS2, CALR3, CAPN15, CARD6, CARD9, CASS4, CASTOR2, CASTOR3P, CBFA2T3, CBS, CCDC200, CCDC68, CCN5, CCND3, CD163, CD300LF, CD38, CD5L, CD86, CD8B,
CD8B2, CDC42EP4, CDK15, CERS3, CES5A, CFAP141, CFAP77, CHDH, CHIA, CHL1, CHRFAM7A, CHRNA6, CHRNA7, CHST1, CHST7, CLCN1, CLEC3A, CLSTN3, CLVS1, CMKLR1, CNDP1, CNTN3, COL23A1, COL5A2, COL5A3,
COLEC12, COTL1, CPB1, CPM, CPXM1, CR2, CRK, CRTC1, CSDC2, CSF2RA, CSF3R, CYLC1, CYP4B1, CYP7B1, CYTH4, DAAM2, DCAF8L1, DCAF8L2, DEAF1, DHRS7C, DLG3, DMRT1, DNAJC5, DNM2, DOCK11,
DRC1, DUS2, DYDC1, EARS2, EBF1, EBF2, EBF4, EEF1AKMT4, EEF2K, EGFR, EGLN1, EIF3C, EIF3CL, EIF4EBP1, ELF4, ELL, ELMO1, EMILIN3, EML3, EPHB2, EPS15L1, EREG, F13A1, F2, FAM107A,
FAM162B, FAM184A, FCER2, FCGBP, FCGR2A, FCGR2B, FCGR2C, FER1L6, FGD2, FGF10, FGF12, FGR, FHL2, FHL5, FKBP5, FLVCR2, FNIP2, FREM2, FRMD7, FRMPD1, FTCD, GALNTL6, GARIN1A, GBX1, GEMIN7,
GFRAL, GGT5, GLT6D1, GNMT, GP6, GPC5, GPC6, GPR35, GPSM1, GPT2, GRB14, GRB7, GRK5, GRXCR2, GSG1L2, GTF2IRD1, HARBI1, HCK, HCLS1, HCN1, HCN4, HDAC10, HELZ2, HIF3A, HK2,
HOGA1, HOPX, HORMAD2, HP, HPR, HS3ST2, HS6ST1, HS6ST3, HSPA12A, HTR7, HTRA4, HYPK, IDUA, IKZF1, IL10RA, IL17B, IL20RA, IL33, IL7R, INSRR, IQSEC2, IRAK3, IRF8, ISG15, ITGA11,
ITPK1, IZUMO4, KANK2, KCNIP2, KCNJ12, KCNJ18, KCNT1, KDM4B, KIAA0513, KIF1C, KLF15, KLHL25, KLHL36, KLK14, KLRC1, KLRC4, KRABD3, KRTAP5-10, KRTAP5-2, KRTAP5-7, KYAT1, KYNU, LCN10, LCN6, LDB3,
LGALS9, LGALS9B, LGALS9C, LGR6, LILRA1, LILRA2, LILRA3, LILRA4, LILRA6, LILRB1, LILRB2, LILRB5, LMO1, LOXL1, LPAR1, LPAR5, LRRTM4, LYPD6B, MAB21L3, MACC1, MAP3K6, MAP3K8, MARK3, MEIS3, MEIS3P1,
MEIS3P2, MESP2, MGST1, MICAL1, MLXIPL, MMP17, MOCOS, MPP3, MRC1, MREG, MRGPRX2, MRGPRX3, MS4A4A, MS4A4E, MS4A6A, MS4A6E, MSANTD1, MUC20, MUSK, MYBL2, MYBPC3, MYH6, MYL4, MYO5C, MYOM3,
MZB1, NACC1, NALF2, NCF4, NCKAP1L, NECTIN1, NEIL1, NFATC4, NINJ2, NINL, NIPAL1, NIPSNAP1, NLGN4X, NLGN4Y, NLRP4, NMNAT1, NNMT, NPTX2, NR1H3, NSG2, NTRK3, NUTM2A, NUTM2B, NUTM2D, NUTM2E,
NUTM2F, NUTM2G, OCA2, OPN1LW, OPN1MW, OPN1MW2, OPN1MW3, OTOA, OVGP1, P2RX3, P4HA1, PACSIN1, PAPLN, PAQR5, PARD6B, PARVB, PAX5, PCDH19, PCNT, PCSK6, PDE11A, PDE4A, PDGFRL, PDILT, PDPR,
PER1, PFKFB4, PHACTR1, PHACTR3, PIK3R5, PIK3R6, PIRT, PITX3, PKNOX1, PLCB2, PLCXD1, PLEKHF1, PLIN5, PLOD1, PLPPR1, POLD1, PON3, PPEF1, PPP1R12C, PPP1R13B, PRDM16, PRELID2, PRIMA1, PROCA1, PRODH,
PTH1R, PYGM, QPCTL, QRFPR, QRICH2, QSOX1, QTRT1, RAB17, RAB39A, RADIL, RBM47, RCC1, REP15, RFLNB, RGMA, RHBDL3, RHOD, RNF157, RNF215, RTN4RL1, RXRA, SACK1B, SAMHD1, SBK3, SCN7A,
SELPLG, SEMA6B, SEPTIN4, SERF1A, SERF1B, SFRP5, SGPP2, SH3BP2, SIGLEC1, SIGLEC24P, SIGLECL1, SLA2, SLC13A3, SLC15A2, SLC22A1, SLC30A10, SLC34A1, SLC35F3, SLC5A1, SLC7A11, SLC7A5, SLC7A8, SLCO2B1, SLCO4A1, SMARCB1,
SMARCD2, SMPD4, SNX22, SNX8, SORCS1, SPACDR, SPINDOC, SREBF1, SRPX2, ST6GALNAC3, STAB1, STAC2, STIP1, STYXL1, SULT1B1, SUSD5, SYTL4, TAFA5, TBXAS1, TCIRG1, TCP10L, TCP11, TELO2, TEX46, TFEC,
TLN2, TLR2, TMEM100, TMEM120B, TMEM132C, TMEM178B, TMEM51, TNC, TNFAIP8, TNFRSF13C, TNFRSF14, TNFRSF1B, TNFSF13B, TOB2, TOX, TPCN2, TPO, TPST2, TRIB3, TRIM60, TRPC4, TRPM2, TSPAN2, TSPEAR, TSPYL2,
TTLL1, TUBA3C, TUBA3D, TXK, UHRF1, ULK1, UPK3B, VGLL3, VIT, VSIG4, WASF1, WDR97, WNT3A, WNT9A, ZBTB16, ZC3H11A, ZC3H11B, ZFYVE28, ZGPAT, ZNF143, ZNF189, ZNF341, ZNF366
